Organism: Dictyostelium discoideum
Source: Gene Ontology annotations
Aspect: biological process
Evidence codes: IMP mutant phenotype

Genes annotated directly (2):
- DDB_G0286931 (hypothetical protein): acts upstream of or within, IMP (part of aggregation involved in sorocarp development) PMID:28049717
- gpaI (G-protein subunit alpha 9): acts upstream of or within, IMP PMID:15059962

Further genes annotated to more specific terms (2):
pdsA, pde7

GO term: negative regulation of adenylate cyclase-activating G protein-coupled receptor signaling pathway
Any process that stops, prevents or reduces the frequency, rate or extent of an adenylate cyclase-activating G protein-coupled receptor signaling pathway.
Identifier: GO:0106072
Synonyms: negative regulation of adenylate cyclase-activating G-protein coupled receptor signaling pathway
Parent terms: is a negative regulation of G protein-coupled receptor signaling pathway; is a regulation of adenylate cyclase-activating G protein-coupled receptor signaling pathway
Regulates: negatively regulates adenylate cyclase-activating G protein-coupled receptor signaling pathway
Child terms with annotated genes: negative regulation of adenylate cyclase-activating glucose-activated G protein-coupled receptor signaling pathway (2)
